# carbon catabolite activation of transcription

Organism: Aspergillus nidulans FGSC A4
Source: Gene Ontology annotations
Aspect: biological process
Evidence codes: IMP mutant phenotype

A transcription regulation process in which the presence of one carbon source leads to an increase in the frequency, rate, or extent of transcription of specific genes involved in the metabolism of other carbon sources.

Genes annotated directly (1):
- aldA: acts upstream of or within, IMP PMID:11102439

Identifier: GO:0045991
Synonyms: positive regulation of transcription by carbon catabolites
Parent terms: is a positive regulation of DNA-templated transcription; is a carbon catabolite regulation of transcription
